Transcription factor: Cebpg (CCAAT/enhancer binding protein gamma)
Species: Mus musculus
Database: TransmiR v3, ChIP-seq

Level 1: binding at a predicted promoter (2):
mmu-mir-12180, mmu-mir-3473d

Level 2: binding at a promoter supported by high-throughput data (1):
mmu-mir-7064
